Organism: Homo sapiens
Source: miEAA, GO Annotations indirect mature

microRNAs (4):
- hsa-miR-155-5p
- hsa-miR-181b-5p
- hsa-miR-30a-5p
- hsa-miR-30b-5p

microRNA set: cellular detoxification of hydrogen peroxide (GO:0061692)
